# maturity-onset diabetes of the young

Organism: Homo sapiens
Source: Enrichr library Jensen DISEASES
Set type: genes associated with a disease
Resource: http://diseases.jensenlab.org/

Genes (28):
- ABCC8 (ATP binding cassette subfamily C member 8)
- ANKS4B (ankyrin repeat and sterile alpha motif domain containing 4B)
- CAPN10 (calpain 10)
- CEL (carboxyl ester lipase)
- CLTRN (collectrin, amino acid transport regulator)
- FOXM1 (forkhead box M1)
- G3V1Q6
- GCK (glucokinase)
- GCKR (glucokinase regulator)
- HMX1 (H6 family homeobox 1)
- HNF1A (HNF1 homeobox A)
- HNF4A (hepatocyte nuclear factor 4 alpha)
- INS (insulin)
- ISL1 (ISL LIM homeobox 1)
- KCNJ11 (potassium inwardly rectifying channel subfamily J member 11)
- KLF11 (KLF transcription factor 11)
- LAD1 (ladinin 1)
- NEUROD1 (neuronal differentiation 1)
- NEUROG3 (neurogenin 3)
- ONECUT1 (one cut homeobox 1)
- PAX4 (paired box 4)
- PCBD1 (pterin-4 alpha-carbinolamine dehydratase 1)
- PCBD2 (pterin-4 alpha-carbinolamine dehydratase 2)
- PDX1 (pancreatic and duodenal homeobox 1)
- PSMD9 (proteasome 26S subunit, non-ATPase 9)
- SLC2A2 (solute carrier family 2 member 2)
- SYT9 (synaptotagmin 9)
- ZNHIT3 (zinc finger HIT-type containing 3)
